Phenotype: Slanting of the palpebral fissure
Species: Homo sapiens
Database: Human Phenotype Ontology gene annotations
Identifier: HP:0200006
Synonyms: Slanting of the opening between the eyelids
Parent terms: is a Abnormality of the palpebral fissures
Child terms with annotated genes: Downslanted palpebral fissures (545); Upslanted palpebral fissure (362)
Further genes annotated only to more specific terms: 796

Genes with this phenotype in their diseases (3):
- ADNP (activity dependent neuroprotector homeobox): Helsmoortel-Van der Aa syndrome (ORPHA:404448, occasional)
- CREBBP (CREB binding lysine acetyltransferase): Menke-Hennekam syndrome (ORPHA:592574, frequent)
- TRIO (trio Rho guanine nucleotide exchange factor): Micrognathia-recurrent infections-behavioral abnormalities-mild intellectual disability syndrome (ORPHA:476126, occasional)

Genes in whose patients this phenotype was looked for and not seen (1):
- FRYL : Pan-Chung-Bellen syndrome (OMIM:621049, 0/8)
